ZNF788P (zinc finger family member 788, pseudogene)
Homo sapiens, ChEA3, Enrichr query co-occurrence library

Content: the 300 genes that most often appear with the factor in gene lists submitted for enrichment analysis

Co-occurring genes (299):
AURKB, EGR1, DLEC1, LRIG1, PXDN, DLGAP5, CHEK2, FGFR1, ZNF93, DEPDC1B, ZNF844, CENPF, HERC5, RRM2, HOOK2, MND1, DDR2, HJURP, PKN1, LMNB1, TOP2A, CCNB1, KIF11, NIBAN1, NCOA3,
POLR1B, PTP4A3, BHLHE40, TTK, MCM10, CPA4, VSIG2, KIF14, MLF2, CENPV, ZNF85, KIF2C, BUB1, AURKA, GJA1, ZNF850, FANCA, GDF15, KIF15, WDHD1, HELLS, EXO1, CDC25A, POPDC1, OIP5,
GINS1, HOOK1, CKS2, KIF20A, RAD54L, THBS1, PMAIP1, ZNF682, ASPM, DTL, ZIK1, ZNF90, ZNF681, CCN2, DCLK1, CCNA2, FZD9, SLC2A3, BCAT1, ITM2C, HASPIN, CDCA5, ZNF253, CENPE, MAN1C1,
SLC25A15, CDC6, BIRC5, ARHGAP42, CDCA7, BRCA2, PBK, SACK1D, FAM111B, CADPS2, PODXL, CDC25C, ZNF542P, NUF2, SERPINB8, CCN1, BLM, KIF23, DSCC1, PLK1, GJD3, ZNF439, CCND2, CENPU, SOCS2,
CENPW, MEST, IFITM1, ATAD5, CELSR1, PLPPR3, CXCL10, CDKN3, SCML2, FST, ZNF43, CDC7, PRC1, HMGB2, FAM169A, ZNF626, PHGDH, CDCA8, SHCBP1, VCAN, DUSP5, ZNF738, PREX1, RAD51AP1, GINS2,
CCNE2, ANLN, SPC24, IL7R, RMI2, PBX1, COLEC11, CKAP2L, BUB1B, IFI44, XK, KIF20B, TPX2, ARHGAP11A, TMSB15A, HMMR, ADAMTS1, MX1, SLC7A11, SYT11, TXNIP, CENPA, MYBL2, KIT, CPVL,
POLR1G, CHEK1, TRIP13, CYP1B1, SKA1, IFI44L, TTF2, ABCB1, SYNE3, HSPA4L, ERCC6L, USP44, SLIT2, TGFBR3, NCAPG, ORC6, IFIT1, VLDLR, CDT1, DPYSL2, AKAP12, COCH, MKI67, BST2, ASF1B,
CDK1, ENC1, TMEM45A, MCM4, ZNF695, MCM3, UBE2T, TGM2, ECT2, XRCC2, B3GNT2, ATAD2, AUNIP, PAG1, TINAGL1, ID3, CDCA3, DNA2, SMIM29, LGALS13, NFE2L3, MAD2L1, SLC16A9, FOS, FSTL1,
ANKRD1, CHAC1, GNB4, IFIT3, CIP2A, CXCL8, DIAPH3, PLAAT4, MCM6, SUV39H2, UBE2C, ABCA1, IGF2BP3, PCDHB16, ZNF677, NUSAP1, PLK4, GBP1, TOX, MELK, QPRT, DDIT4, PHLDA1, CDC20, AXL,
SESN3, MYB, ZWINT, GNPDA1, EFEMP1, GCNT2, DDIAS, KNL1, CAV1, ETS1, SPDL1, BASP1, LONP1, PIGU, LOXL2, MCM7, CCNB2, CENPH, KIF18A, ZNF711, ADAM19, GMNN, LAMP3, UHRF1, RNF125,
CEP55, ZNF667, ITGA4, ID1, RORA, STIL, PSAT1, ZNF367, ZNF608, PLAAT3, FHL2, DSEL, DEPDC1, UGCG, COASY, PEG10, BRCA1, LGALS1, ZNF256, TMT1A, TUBA4A, NELL2, CLDN1, CHAF1A, FBN2,
TICRR, ZNF415, BARD1, SPC25, H2BC21, PSRC1, XYLT1, VRK1, CCBE1, ABLIM1, PDLIM1, CYBRD1, ANTXR2, TRIB2, ARRDC3, CDCA2, NDC80, PCLAF, IFI6, CA2, PDE4B, BIRC3, TRAIP, XAF1
